# ZNF160 (zinc finger protein 160)

Organism: Homo sapiens
Source: ChEA3 tissue library, prostate
Content: genes co-expressed with the factor in samples of this tissue

Co-expressed genes (300):
ZNF841, ZNF83, BLTP1, TNRC6B, ZNF548, ZNF417, PHC3, CFLAR, ZNF587, ZNF483, RP11-274B21.1, SMAD2, BAZ2B, MBD5, KANSL1, GARRE1, ARID1B, NKTR, TET2, RORA, CHD2, CHD9, ZNF808, SMG1, WSB1,
INO80D, ZNF493, SMG1P1, REV3L, HOOK3, RGPD6, KMT2C, LRCH3, ZNF562, NPHP3, MPDZ, ANKRD36, NPIPB4, CREBRF, ZNF586, SBF2, KMT2A, ATXN1, PLEKHA5, MYO9A, ZNF814, ZNF224, ZNF333, MDM4, FBXL20,
BIRC6, ZNF407, POLR2J3, FAM241A, ATXN7, ZNF445, SPDYE16, ALMS1, RGPD5, CRYBG3, ZNF292, UBN2, LPP, ABCA5, CARINH, GOLGB1, DDX17, BRWD1, ZFP14, ATAD2B, RGPD8, ATXN3, SHPRH, TTC3, N4BP2L2,
USP34, ZKSCAN1, ZNF280D, CPLANE1, BNC2, ZNF331, ZNF431, REL, GCC2, ZNF721, STAG3L5P, NBEA, UTY, SETBP1, GPATCH2L, ZNF264, ZNF506, CHD6, GOLGA4, ZNF891, AFF1, WDFY3, DMD, SYTL4, BPTF,
ZNF708, GTF2IRD2, ZNF621, SECISBP2, ZNF587B, CENPC, ZNF440, RP11-188C12.2, CDKL5, ATF7IP, USF3, ZBTB25, HELZ, ABCA6, AHI1, RP11-124L9.2, ZNF611, AC073333.1, CSPG4P12, ATM, DOCK4, ZNF532, ZBTB20, ENOSF1, ARL17B,
UTRN, ATP9B, ZNF667, RUFY3, HERC1, ZNF141, SETD2, CFAP44, SMG1P3, ZNF462, PIGL, ANKRD36B, ZNF549, PARD3B, SMARCA2, MRTFB, CCDC125, LRRC37A3, RNF213, GK5, NOPCHAP1, MED28, NEDD4, KALRN, TAF1,
ZNF33A, AGO3, CTD-2245F17.3, WTIP, CATSPER2, TVP23C, TSHZ2, CEP95, TRIM56, ALPK1, FAM227A, WDR27, TCAF2, RP11-9J18.1, ZSCAN30, RBM33, ERV3-1, SMAD4, ASH1L, HLA-DQA1, MACF1, MED13L, L3MBTL1, NOTCH2NLA, AASS,
ACOT11, RASGEF1B, CLMN, USP49, CARD8, EFHC1, PREX2, AC009060.1, AP000347.2, DAAM1, MLYCD, VPS13C, STAG3, MAGI1, FARP1, KRABD5, RPAP2, AAK1, GOLGA8N, FSIP2, IRGQ, BOD1L1, SMG1P7, EP300, RP11-437B10.1,
NR2C2, TRIM38, NHSL2, RAPGEF2, RSKR, PIAS2, FAM120B, PHACTR2, GSDMB, HYPK, BCLAF3, SMG6, AL136097.1, AC024560.3, ZNF236, ZNF528, ZNF354B, PLEKHM1P1, MORC4, ZNF432, GARNL3, BRAF, CFAP70, VPS13D, INSR,
MPV17L, PBX1, SYNE2, TSC1, ICA1L, ATXN7L1, AKAP13, AMN1, ZNF470, NBPF9, PLEKHM3, ZNF117, DIP2C-AS1, CEP112, KANSL1L, ABI2, PCF11, ZNF552, ARIH1, LRRC37A2, PLA2R1, CRYBB2P1, RREB1, POU5F2, ZNF704,
FGF13, FRK, ZNF26, PCSK7, HERC2P9, ITGA1, SLMAP, OGT, ZNF277, ANKRD44, CBLB, XRN1, CNKSR3, AFDN, SETD5, CC2D2A, MIPOL1, INTS6, HELB, B4GALNT2, ZNF8, OPHN1, PAPPA, TMEM212, ERVW-1,
ZNF767P, SFT2D2, EFCAB13, TNRC6A, ZNF776, BLOC1S6, ZNF320, WDPCP, C12orf76, AC006116.20, ORC4, MAGI2, TAB3, ZNF875, TYW5, DMTF1, LRCH1, MAML2, RBM47, CA5B, ZNF37BP, SPDYE2, KMT2E, UBAP1L, CCDC66
